glycogen catabolic process
Xenopus laevis, Gene Ontology annotations

The chemical reactions and pathways resulting in the breakdown of glycogen, a polydisperse, highly branched glucan composed of chains of D-glucose residues.

Identifier: GO:0005980
Synonyms: glycogen breakdown; glycogen catabolism; glycogen degradation; glycogenolysis
Parent terms: is a glycogen metabolic process; is a glucan catabolic process
Aspect: biological process
Evidence codes: IEA electronic annotation

Genes annotated directly (2):
- agl.L (amylo-alpha-1,6-glucosidase and 4-alpha-glucanotransferase L homeolog): acts upstream of or within, IEA
- agl.S (amylo-alpha-1,6-glucosidase and 4-alpha-glucanotransferase S homeolog): acts upstream of or within, IEA
